Organism: Homo sapiens
Source: ChEA3 tissue library, adipose
Content: genes co-expressed with the factor in samples of this tissue

Co-expressed genes (300):
SYT8, C1orf116, BEGAIN, KASH5, PROM2, NALF2, ZFHX2, FHDC1, DUSP26, SPTBN2, GRHL2, PDX1, ESRP2, KCNC3, C9orf152, FOXO6, ACTN4, WNT9A, SAMD4B, NHSL3, TTBK1, CHDH, KCNH2, CTNND2, PAQR6,
NTRK1, ARHGAP23, SOX10, CNOT3, PROSER3, BCL9, CACNA1H, PRRC2A, WDR97, SLC8A2, RAB17, SYTL1, PAK4, HEYL, FOXA2, ACTG2, RASGEF1A, LRTM2, DAG1, PCSK1N, PITPNM3, TMC4, CDC42BPG, C1orf210, DUSP8,
FGFR3, SRF, SLC26A9, LRFN1, SDK2, MAT1A, CBLC, DOT1L, GDPD2, SPACA6, LPO, CELF3, HLA-V, PLXNA2, CAMSAP3, LRCH4, MEF2D, MRTFA, NR2F2, ARID1A, SUSD4, LLGL2, KCNJ11, RP11-814E24.1, PHF12,
ESRP1, RP11-1166P10.1, ENTPD2, SETD1A, MATN4, CPLX2, INAVA, BICRA, BRSK2, MUC15, SYNGAP1, FBN3, BCOR, TREML2, MED25, FBRS, BRD1, HKDC1, RP11-12A20.7, DLG3, COL27A1, WHRN, PALM3, RIPK4, LTBP3,
PRR12, PROM1, FAM163A, NXPH1, SLC16A11, CAPN12, CRB3, WASF4P, C10orf53, ANKLE1, GGT6, HCFC1, TMPRSS13, JPH3, GNAO1, UNC5A, FBXL14, ILDR1, DRC5, MGRN1, PSD2, FMO6P, DMWD, APOA2, MTCL2,
SACK1C, CELSR2, SMG9, PLXNA3, C2CD2L, PLEKHD1, PRMT8, EGR3, TRPV6, RP11-1223D19.5, BNIP5, ZNF865, KCNK10, ABCB9, CLDN3, ATXN2L, WNK2, LMTK3, VSNL1, ATP1A3, CSNK1D, BAHCC1, IGFN1, NECTIN1, KLK2,
NR2E1, SRCAP, SLC17A4, EMX1, RFX1, HNF1A, IGSF9, SLC6A10P, LCN12, PIP5K1C, TRIM46, TAF1L, CHD5, RP3-393P12.1, TECPR1, RAP1GAP, CLDN4, RAI1, KRT9, MYCBPAP, CCDC120, BRD4, ONECUT1, TMEM72, ELMO3,
TMEM63B, PCSK7, ORAI2, PAK6, ZNF98, GPRIN2, SLC4A5, MC2R, MARK4, PLEKHB1, SLC35F3, ADGRB1, AZIN2, MAPK4, ABC13-47488600E17.1, PRDM11, ATXN2, KMT2B, PNCK, PADI1, CRACR2B, KLF5, KCNK5, RAB25, C16orf96,
CRMP1, PCYT1B, MYLK2, NCOR2, SPEG, EXOC3L4, DENND2B, MUC1, ANKRD11, EPN3, ELAVL1, RD3, EHMT1, MAP2K7, FBXO2, C2CD3, SOWAHB, EPHA7, ANKRD52, PPP2R2C, ACTA2, ZNF574, NACC2, TRIM50, FBXL18,
MAP3K15, SLC26A10P, MNT, FURIN, WNT7A, CEACAM19, ERBB2, RASSF7, CIC, FBRSL1, FAM222B, PAX4, RP5-1187M17.10, CABP2, POM121, SORBS2, ALG3P1, ATP6V0A4, KANK2, ZMIZ1, CTXN1, OBSL1, CALY, ABCA3, KMT2D,
CAMK2N2, TUBB4A, NTN1, GLP1R, UCN3, AMHR2, CREBBP, FOXG1, B3GALT5, GGT1, SLC34A2, TRIM3, NRTN, LRRC8A, RNF44, FAM193A, SHH, PRSS16, ELAPOR1, CD164L2, ST3GAL2, MSI2, AOPEP, KIAA1755, TBC1D30,
CCDC33, DTX3, KIFC3, NCKAP5, ZNF213, DNM2, NLRP2, PLXNB2, GPC2, FA2H, ST8SIA2, GOSR1, HOXB13, SYT3, PKD1P6, SHC2, PTCHD1, RP11-153I24.5, GOLGA6L7, GAK, TACSTD2, CD24, CCKBR, RP11-452D2.2, NKAIN4

Transcription factor: PRDM16 (PR/SET domain 16)
